Synthesis And Processing Of GAG, GAGPOL Polyproteins
Homo sapiens, Harmonizome dataset Reactome Pathways

Link: http://www.reactome.org/PathwayBrowser/#/R-HSA-174495
Set type: pathway
Association: protein-pathway associations from curated pathways
Measurement: association by literature curation

Genes (11):
- UBB (ubiquitin B)
- VPS37C (VPS37C subunit of ESCRT-I)
- NMT2 (N-myristoyltransferase 2)
- UBA52 (ubiquitin A-52 residue ribosomal protein fusion product 1)
- VPS37D (VPS37D subunit of ESCRT-I)
- TSG101 (tumor susceptibility 101)
- RPS27A (ribosomal protein S27a)
- VPS37B (VPS37B subunit of ESCRT-I)
- UBC (ubiquitin C)
- VPS28 (VPS28 subunit of ESCRT-I)
- VPS37A (VPS37A subunit of ESCRT-I)
